Set: PMC7811571 F2
Species: Homo sapiens
Database: Enrichr library PFOCR Pathways 2023
Study: PMC7811571
Set type: genes read from a pathway figure of a published paper
Resource: https://pfocr.wikipathways.org/

Genes (11):
- LBP (lipopolysaccharide binding protein)
- TLR4 (toll like receptor 4)
- TAB2 (TGF-beta activated kinase 1 (MAP3K7) binding protein 2)
- IRF3 (interferon regulatory factor 3)
- MYD88 (MYD88 innate immune signal transduction adaptor)
- TAB3 (TGF-beta activated kinase 1 (MAP3K7) binding protein 3)
- TRAF3 (TNF receptor associated factor 3)
- MAL (mal, T cell differentiation protein (MAL blood group))
- MAK (male germ cell associated kinase)
- TRAF6 (TNF receptor associated factor 6)
- TBK1 (TANK binding kinase 1)
